# proamniotic cavity extraembryonic part

Organism: Mus musculus
Source: Alliance of Genome Resources curated wild-type expression
Aspect: anatomical structure

Genes expressed here (1):
- Ifrd1 (interferon-related developmental regulator 1): (TS09, RNA in situ) PMID:9722946

Identifier: EMAPA:16064
Parent terms: is a extraembryonic component cavity; part of proamniotic cavity
